# lateral part of r5B

Organism: Mus musculus (genes given as human orthologs)
Source: Harmonizome dataset Allen Brain Atlas Adult Mouse Brain Tissue Gene Expression Profiles
Set type: tissue
Association: gene-tissue associations by differential expression of gene across tissues
Measurement: gene expression by in situ hybridization

High expression (463):
ZNF18, SPSB2, TGFB1I1, ZNF605, SAMD11, PTCD2, ANO4, HOXD9, TAS2R60, MLANA, C3orf38, SURF6, FAM228B, PRAP1, EI24, ERCC5, BCL6B, ADAMDEC1, CFAP107, ARRDC5, IARS2, SPMIP9, HMOX1, SEZ6L2, NUDT7,
TONSL, KIF12, CETN2, RND3, OPA3, GTF3C5, GSDME, LAMTOR4, CDV3, SAMD3, TXNDC9, PIGQ, TTN, IL22RA1, ARAP3, TTC9C, EFCAB11, THUMPD1, SMG8, MFSD6L, EDN3, RPA2, FLT4, TMIGD1, YTHDF2,
PRRG4, CC2D1B, TICRR, ALKBH4, BSG, IL36A, KLHL15, PLD1, NAPSA, ADGRG2, TMEM143, SYT15, CD302, OCM, ITPKC, ADAMTSL5, PGR, COQ7, TM7SF2, C1QL4, SMURF1, MTO1, LPP, NHLH1, GSTM1,
CD48, SIGMAR1, NUBP1, INSC, STEAP4, HES6, GTF3C6, ASPG, ZFP3, PROSER1, SPACA3, SPACA7, ZNHIT1, SLC35A3, SLC45A3, SARM1, UFC1, RELB, TMEM38B, UNKL, SPDL1, ENTPD6, KCNK9, MOSPD1, PLG,
TRMT5, SLC35H1, WDR11, SLC38A4, FAM89B, EID3, MRPL12, IMPG1, ALLC, PLET1, RFK, CHD9, AXIN1, STAT1, DBX1, PRMT3, QKI, CNOT6, SAP30L, TARS2, PDCD11, NSUN3, EYA3, SBNO2, BCAS3,
HOXB9, FKBP11, OR1I1, EMILIN2, TPD52L3, TMPRSS12, PAFAH1B1, SIAH3, RARS1, RWDD4, IRAK3, PIGZ, KCTD15, BPIFB1, TEX36, CCDC116, FST, TYW1, TATDN1, KCNA10, ZZZ3, ASB13, EFNA4, SLC25A12, PCYT1B,
ADAMTSL4, CYP7A1, CDCP2, SLC9A8, UBE2V1, LSM4, NOL12, DHRS3, TREX1, SLC18A3, STMN3, SPR, SMIM12, MRGPRF, EXOSC3, KIN, TOPBP1, OR8D4, STYXL1, ZC3HC1, FSIP2, SLC27A3, MVK, TBX15, FBXL15,
NAT1, DDIT4L, PLXNA3, CIMIP2B, ATPSCKMT, C8orf33, WDR35, SEC11C, ZNF296, LETMD1, ZNF503, LGALS1, SLC28A2, TNNI3K, DNAJB14, LRSAM1, PPIH, DNAAF11, SLAIN1, EDF1, SOX21, MCAM, COL14A1, ZCWPW2, HIGD1C,
ABCC2, C16orf86, PDE6B, RANBP1, RAB13, FOXD2, NMUR1, TRDN, DFFA, CALHM4, PPL, ATOX1, METAP1, GSDMD, ATG7, GSTM3, ZDHHC19, KGD4, DUS1L, CHCHD2, CNIH1, KRCC1, ACTR1A, NDUFB4, TMEM125,
BAX, SCPEP1, PPP1R14A, TAOK3, TMEM252, STK32A, BLMH, NSUN2, NDUFAF7, GLRA4, APOBEC2, INHBB, B3GALT4, ICAM4, CALCB, MTRES1, SNRPB2, CYSLTR2, STK24, S100B, BAZ2A, CDKN2D, ZCWPW1, TSC22D4, EIF4E2,
GLUL, NRAP, METTL21C, LCP1, IGF2BP3, E4F1, UBR1, ACADM, TTF2, LGSN, SLC25A3, TRAK1, EEA1, UGGT1, MRPS35, HAO1, OAS1, ASTE1, MTRFR, DBP, FSHB, CMTM3, NDUFAB1, RAB30, NHERF2,
KAT5, RAB3IL1, SERINC3, SLC7A5, ATP8B1, PMP22, PRR18, ARID3A, KLHL24, VARS1, WDR18, BORA, NDUFS6, ANGPT4, INTS2, PEX14, PFKFB2, ENDOD1, GGT6, S100A16, BBLN, CARHSP1, ENTPD7, PRSS22, HMG20B,
TTBK1, LSM3, TLCD2, USP44, ABHD11, SLC6A9, KASH5, DCUN1D1, ITGA3, MECOM, SMG9, FBXO31, PLAC8L1, NUDT4, DIPK1A, ARHGAP24, HABP4, HSD3B2, CMAS, LUC7L, CHRNA1, DNAJC24, SPRTN, PGLYRP2, ATP5PO,
ITGB4, BTBD1, PLLP, ARID4A, RNF13, SLAMF7, NDUFB10, PYROXD1, PYCR3, TIRAP, MRPL51, MRPS21, CCDC51, GJA3, MZT2A, TAF4, RAB7B, PRSS37, OR11H6, ERICH1, SPATA16, LYNX1, JUN, MT-ND3, FBXO2,
IL17RC, NGDN, GPHB5, LBH, BEX3, TAPBP, ASPDH, CASP14, CTXN2, WNT10B, PACS2, GTF2B, CAPN2, TEPSIN, UBLCP1, MID1, RARA, EID2, NTF4, WDR5B, ECHS1, UPB1, NAB2, LAMP5, ATP5PF,
CSRNP1, ZZEF1, PRRX2, SART3, MRPS18B, FASTKD1, SLC1A7, RAP2C, SLBP, ENOX2, CELA1, STK11IP, GLE1, DCP2, AKAP10, THRSP, HCK, CCDC22, ARMCX6, TARS1, CTSB, HSPB2, GSTA3, DNAH8, PWWP3B,
CA2, CRBN, NOC3L, ASB9, TRIP4, CR2, CPAP, TUBB4A, MNAT1, B3GNT7, SLC30A9, RGS19, APC2, ZBTB18, PRKCI, USP33, PLEKHG3, PACRG, ERAL1, LRRC27, TNNI2, SHCBP1, SIAE, PLAAT3, FBXO32,
CXCL16, MRPL39, TRIM39, GPT, USP39, PRELID3B, UBD, CISD2, PNPO, COPE, MYC, TUBA3E, CDC34, ZFAND2A, GABARAP, RTN2, RPL12, C19orf53, APLP1, DDI2, C14orf119, DNAJC1, EHHADH, PIK3C2B, AGAP1,
NDUFS3, WNT8B, DCTN3, ACBD3, HLA-A, GCNT1, TMEM234, ECSIT, OLFML2B, ADGRG7, ENTPD3, ARHGEF1, FANCD2OS

Low expression (421):
GPR20, SEPTIN12, ALAS2, OR4D6, ZFP41, ARHGEF39, ZNF616, ERO1B, SLC52A2, PRSS33, APH1B, CRX, CYTIP, C8orf76, ALG3, GCM2, HYAL4, THEMIS, SLC25A38, GLDC, IL5RA, PCK1, QRFPR, SCN3A, NPAS2,
NDST1, CNEP1R1, SAFB, AXIN2, TVP23B, P2RY1, THBS4, MTARC2, PCDHGA5, ADAM18, CTDSP1, CATSPERG, ARID5A, OIP5, ALOX12B, EDN1, GAL3ST3, HPDL, TNFRSF18, PATE2, KLHL41, TMEM52, BRD2, GATA5, ARGLU1,
SNX15, AQP2, DLC1, SEC61A1, TXNL4B, ZBTB37, TNFAIP3, MYO3A, PCDHGA7, SYCP1, SLC9A2, SERGEF, PCDHGA4, FBXL14, SYT1, ITGAL, TOM1L1, ZNF865, COQ4, ATF5, PDGFC, C16orf96, GIPR, FGF5, SMAD2,
IRF5, OR8I2, CIMIP5, DCLRE1A, EFCAB9, SLC22A16, GRTP1, COMMD2, CTH, OSR2, LPCAT3, OPN1SW, DBX2, SLC60A1, TRIM38, ETV5, ZMYM4, CHST11, QPCTL, SCP2D1, ZNF697, PRRG3, STOX2, PCMTD2, ZIC1,
PCDHGA10, PPT1, RS1, SMARCC2, DDX5, KMT2C, CYBA, RIPOR2, QSOX2, ALOX12, CPSF7, HIVEP2, FRMPD2, CNPY1, CLK4, NWD1, PTPN2, SIX5, MPP7, SPIN4, PPP1R3B, MPPED2, CYYR1, OR13A1, LAS1L,
FKBP10, ZER1, TAF6, C3orf18, PDE5A, ZC3H6, SNX33, MMD, PRR15L, GJA5, TCP11L2, E2F5, TMOD4, FXYD5, IL17RE, SOCS2, TMEM91, RIC1, LYPLAL1, HECTD4, TRAM1L1, R3HDM4, GANAB, STRC, BMP2,
DMRTB1, UGT2A1, POLR2D, SIPA1L1, SLMAP, INS, RNF215, ZNF551, KCTD12, RPS27L, MPDZ, ZFP36L1, SDC3, DDOST, RYBP, SMPD3, RAI14, RASAL2, MAP7D3, H2AZ2, ZNF729, CHCHD4, MOV10, AJAP1, UNC5C,
GRB7, PDX1, PCDHGA8, CYP3A7, PKDREJ, NIPAL2, CPXM2, PLA2G1B, TES, SLC22A6, KCNF1, CTSG, SAP30BP, TMEM217, METTL13, TUB, RINT1, PAQR3, RGS12, TNRC6C, LRRN2, FAM229B, PBX2, GPR35, HIF3A,
ST14, TNRC6B, LOC102288414, EXT2, PLA2G4F, DHTKD1, SERP2, SAXO2, SPNS3, MMP24, CTDSP2, PCDHGB2, PRKG1, EXOC3L4, LAMP3, MCUR1, MORF4L2, CHP2, AMN1, AQP3, GTPBP1, CALCRL, CRMP1, NXPH3, RELN,
KDM2A, ITGB2, ZNF846, CTNND2, NCKAP1L, ZNF43, REV3L, SPHK2, NADK, KIF4A, IFITM3, EFNB1, EOMES, TNC, PTPRA, ANKEF1, KLF5, TNS3, MRO, SGIP1, SSTR1, CCDC59, XRN2, DPY19L3, PISD,
PABPC4L, REC114, MMRN1, TTYH1, NPFF, STEEP1, SRSF1, CNOT3, APOLD1, AP5B1, UNK, PDXP, ATP13A1, RNF114, SDCCAG8, URM1, CAMK1, HPS1, ZC3H4, DKC1, CFP, ASCC1, SPATA24, ABCC9, SASH3,
ITGA11, DSC3, TRIM40, UBA2, JADE2, OPCML, CYP21A2, EGFR, BAHCC1, SRSF6, MAP2K1, SAP130, SDC2, SMC3, DRD1, MARVELD1, C6orf15, PMCH, LCMT2, DNTT, TOB1, NRM, SAMD8, TERB1, CBR4,
UNC5D, DDX6, GRIK3, GLMN, BATF3, C1QB, ZNF14, FSHR, ACTRT3, LCA5, EBF1, VPS13B, CDH15, PIP5K1A, TJP1, FBXL3, GLIPR1L2, UBTF, C11orf65, NTSR2, SLC39A8, ESM1, KCNG3, MYOCD, TTYH3,
IL1RAPL2, SLC11A1, IL17F, FAP, IER3IP1, SUCLG2, MATCAP1, DSCAML1, MUC15, CD300LB, CFAP44, ADAMTSL1, JADE3, KDM6A, OSGEP, TMPRSS11E, KCTD14, RFLNB, ZBTB17, KAT2A, GPR3, SLC2A12, NLGN3, ATXN7L1, SHMT2,
PRSS57, CCIN, SLC71A2, ACVR2B, FLVCR1, NSL1, SPTBN1, SLC47A1, MBD4, ZPLD1, HMGN1, LPAR5, KCNK10, RDH10, AP3D1, CEP57L1, PCP4, STXBP5L, SP4, SYT16, SSB, AS3MT, HNRNPLL, SFXN1, PRG2,
OR2V2, DOCK7, NOP58, CEBPA, BRPF3, UCMA, TAAR9, FKBP5, CDK12, TSNAX, WDR54, KRTCAP3, XBP1, ZNF76, RUMY1, GLCE, FOXJ2, CCND2, PDK1, SPAG16, PTH1R, HILPDA, LRRC38, NKTR, OSBPL8,
VRK1, USP34, CAPN6, SETDB1, ASB11, OR9Q1, FGF13, PUM2, SERTAD4, LYG2, TDP1, TIPARP, PAX3, ANKRA2, RBM15, RCN1, NEMP2, PPP1R3D, CATSPERD, GPR50, GATC
